Relations of Homo sapiens RCAN2 in curated interaction databases, through Pathway Commons

RCAN2 interacts with ALOXE3 (BioGRID) [PMID 33961781]; AMY1A (IntAct/BioGRID) [PMID 26186194, 28514442, 33961781]; AMY1B (IntAct/BioGRID) [PMID 26186194, 28514442, 33961781]; AMY1C (IntAct/BioGRID) [PMID 26186194, 28514442, 33961781]; ARMT1 (IntAct/BioGRID) [PMID 26186194, 28514442, 33961781]; CRNN (IntAct/BioGRID) [PMID 26186194, 28514442, 33961781]; CST1 (IntAct/BioGRID) [PMID 28514442]; CST2 (IntAct/BioGRID) [PMID 26186194, 28514442]; CST4 (IntAct/BioGRID) [PMID 26186194, 28514442, 33961781]; ELOC (IntAct/BioGRID) [PMID 21988832]; GNB3 (IntAct/BioGRID) [PMID 28514442]; GSK3A (IntAct/BioGRID) [PMID 26186194, 28514442]; GSK3B (BioGRID) [PMID 26186194]; GSTZ1 (BioGRID) [PMID 26186194]; HSBP1 (IntAct/BioGRID) [PMID 28514442, 33961781]; IGHA1 (IntAct) [PMID 28514442]; MUC7 (IntAct/BioGRID) [PMID 26186194, 28514442, 33961781]; PPIA (BioGRID) [PMID 28514442]; PPP3CA (IntAct/BioGRID/HPRD) [PMID 10861295, 12102656, 26186194, 28514442, 33961781]; PPP3CB (IntAct/BioGRID) [PMID 26186194, 28514442, 33961781]; PPP3CC (IntAct/BioGRID) [PMID 26186194, 28514442, 33961781]; PPP3R1 (IntAct/BioGRID) [PMID 26186194, 28514442, 33961781]; SERPINA12 (BioGRID) [PMID 26186194]; SMAD3 (HPRD) [PMID 15231748]; SPRR3 (BioGRID) [PMID 26186194, 33961781].
RCAN2 interacts with TFG (IntAct/BioGRID) [PMID 28514442]; ZG16B (IntAct/BioGRID) [PMID 26186194, 28514442, 33961781].